Enlarged parietal foramina
Homo sapiens, Orphanet rare diseases and associated genes

Enlarged parietal foramina (EPF) is a developmental defect, characterized by variable intramembranous ossification defects of the parietal bones, which is either asymptomatic, symptomatic (headaches, nausea, vomiting, intellectual disability) or associated with other pathologies.

Identifier: ORPHA:60015
Parent terms: is a Cleidocranial dysplasia and isolated cranial ossification defect; is a Genetic cranial malformation

Associated genes (2):
- MSX2 (msh homeobox 2): disease-causing germline mutation(s) (loss of function), PMID:16319823
- ALX4 (ALX homeobox 4): disease-causing germline mutation(s) (loss of function), PMID:16319823
